GO term: transmembrane receptor protein tyrosine kinase activity
Species: Drosophila melanogaster
Database: Gene Ontology annotations
Description: Combining with a signal and transmitting the signal from one side of the membrane to the other to initiate a change in cell activity by catalysis of the reaction: ATP + a protein-L-tyrosine = ADP + a protein-L-tyrosine phosphate.
Identifier: GO:0004714
Parent terms: is a protein tyrosine kinase activity; is a transmembrane receptor protein kinase activity
Child terms with annotated genes: ephrin receptor activity (1); epidermal growth factor receptor activity (1); fibroblast growth factor receptor activity (2); insulin receptor activity (1); boss receptor activity (1); protein tyrosine kinase collagen receptor activity (1)
Aspect: molecular function
Evidence codes: IBA biological aspect of ancestor; IDA direct assay; IEA electronic annotation; IKR key residues; IMP mutant phenotype; ISS sequence or structural similarity

Genes annotated directly (10):
- htl (heartless): enables, IDA (has input vap) PMID:15030317; IDA (has input stumps; part of fibroblast growth factor receptor signaling pathway) PMID:15082772; IEA; IBA
- Nrk (Neurospecific receptor kinase): enables, IEA; IBA; ISS PMID:9115253
- InR (Insulin-like receptor): enables, IEA
- CG31431 (uncharacterized protein): enables, IEA
- Alk (Anaplastic lymphoma kinase): enables, IDA PMID:14523446; IDA (has input jeb; part of cell surface receptor protein tyrosine kinase signaling pathway) PMID:17285636; IEA; IBA
- Pvr (PDGF- and VEGF-receptor related): enables, IDA (part of vascular endothelial growth factor receptor signaling pathway) PMID:11595182; IMP PMID:15457211; IDA PMID:23878397; IEA; 2 more
- Ret (Ret oncogene): enables, IEA; IBA; ISS PMID:8199050
- otk (off-track): enables, IDA PMID:1371458; IEA
- tor (torso): enables, IMP (part of torso signaling pathway) PMID:1333890; IDA PMID:28087630; IDA PMID:8423783; IDA (has input csw) PMID:8598287; 4 more
- Fak (Focal adhesion kinase): enables, IEA

Genes annotated directly: enables, IEA; IBA (8):
Tie, Cad96Ca, btl, Eph, Egfr, Ror, CG3277, sev

Shown not to apply (4):
- dnt (doughnut on 2): enables, IBA
- drl (derailed): enables, IBA
- Drl-2 (Derailed 2): enables, IBA
- Sdr (Secreted decoy of InR): enables, IKR PMID:23307869

Further genes annotated to more specific terms (1):
- Ddr (Discoidin domain receptor)
